Structure: dorsolateral placode
Species: Danio rerio
Database: Alliance of Genome Resources curated wild-type expression
Description: Lateral neurogenic placodes positioned dorsal of the epibranchial placodes.
Identifier: ZFA:0001310
Synonyms: dorsolateral placodes
Parent terms: is a neurogenic placode
Child terms with annotated genes: otic placode (385); trigeminal placode (218); posterior lateral line placode (19); anterior lateral line placode (23)
Aspect: zebrafish anatomy
Further genes annotated only to more specific terms: 582

Genes expressed here (11):
- gpc4 (glypican 4): (Pharyngula:Prim-15, RNA in situ) PMID:31488837
- foxi1 (forkhead box i1): (Pharyngula:Prim-5, RNA in situ) PMID:12736211; (Gastrula:Bud, RNA in situ) PMID:12736211
- kctd15a (potassium channel tetramerization domain containing 15a): (Pharyngula:Prim-5, RNA in situ) PMID:20685732
- olfm1b (olfactomedin 1b): (Pharyngula:Prim-15, RNA in situ) PMID:17681890
- dlx3b (distal-less homeobox 3b): (Gastrula:Bud, RNA in situ) PMID:15581883; (Segmentation:1-4 somites, RNA in situ) PMID:25044691
- olfm1a (olfactomedin 1a): (Pharyngula:Prim-15, RNA in situ) PMID:17681890
- six1b (SIX homeobox 1b): (Pharyngula:Prim-5, RNA in situ) PMID:23444384
- hmx3a (H6 family homeobox 3a): (Pharyngula:Prim-5, RNA in situ) PMID:25044691; (Segmentation:1-4 somites, RNA in situ) PMID:11025218; 1 more
- neurog1 (neurogenin 1): (Gastrula:Bud, RNA in situ) PMID:15581883
- pax2a (paired box 2a): (Segmentation:5-9 somites, RNA in situ) PMID:25044691
- neurod1 (neuronal differentiation 1): (Pharyngula:Prim-5, RNA in situ) PMID:21264220
